GO term: sequence-specific double-stranded DNA binding
Species: Arabidopsis thaliana
Database: Gene Ontology annotations
Description: Binding to double-stranded DNA of a specific nucleotide composition, e.g. GC-rich DNA binding, or with a specific sequence motif or type of DNA, e.g. promotor binding or rDNA binding.
Identifier: GO:1990837
Synonyms: sequence-specific dsDNA binding
Parent terms: is a double-stranded DNA binding; is a sequence-specific DNA binding
Child terms with annotated genes: rDNA binding (3); transcription cis-regulatory region binding (1386); DNA replication origin binding (11); centromeric DNA binding (2)
Aspect: molecular function
Further genes annotated only to more specific terms: 1394
Evidence codes: IDA direct assay; IPI physical interaction

Genes annotated directly (11):
- AT1G66080 (hikeshi-like protein): enables, IDA PMID:30890662
- AT3G11580 (AP2/B3-like transcriptional factor family protein): enables, IPI with CUC2 PMID:36029254
- bHLH121 (basic helix-loop-helix (bHLH) DNA-binding superfamily protein): enables, IDA PMID:31776233
- BPC1 (basic pentacysteine1): enables, IDA PMID:33276159
- BPC2 (basic pentacysteine 2): enables, IDA PMID:33276159
- ERF71 (Integrase-type DNA-binding superfamily protein): enables, IDA PMID:25344007
- GTE4 (global transcription factor group E4): enables, IDA PMID:36372880
- MDA1 (Mitochondrial transcription termination factor family protein): enables, IDA PMID:31128276
- MYB30 (myb domain protein 30): enables, IDA PMID:32371543
- TCP4 (TCP family transcription factor 4): enables, IDA PMID:30914467
- WRKY71 (WRKY DNA-binding protein 71): enables, IDA PMID:26643131
